Organism: Homo sapiens
Source: Enrichr library Virus-Host PPI P-HIPSTer 2020
Set type: human proteins that interact, or are predicted to interact, with a virus or viral protein
Resource: http://phipster.org/

Genes (38):
YWHAB, CD8A, ARHGEF4, YWHAZ, BAG3, YWHAE, KIR3DS1, SFN, A8MT79, TTN, GRB2, YWHAQ, B2M, STAT1, SRC, AP2A1, HSP90AB1, CDK2, STAT3, YWHAH, ATM, HLA-DRB1, HSPA5, LILRB2, TAPBP,
EGFR, HMCN2, GSK3B, LILRB1, YWHAG, HLA-DMA, ITGA4, HSP90AA1, MSN, HLA-DRA, VCAM1, FN1, CDK4

Gene set: Cercopithecine alphaherpesvirus 2 envelope glycoprotein E (gene: US8)
